Structure: statoacoustic (VIII) ganglion
Species: Danio rerio
Database: Alliance of Genome Resources curated wild-type expression
Description: The sensory ganglion of the ear. (See Anatomical Atlas entry for statoacoustic ganglion by T. Whitfield.)
Identifier: ZFA:0000588
Synonyms: auditory ganglion; gVIII; octaval ganglion; sag; statoacoustic ganglia
Parent terms: is a anatomical entity; is a cranial ganglion; part of vestibuloauditory system
Aspect: zebrafish anatomy

Genes expressed here (71):
- alcama (activated leukocyte cell adhesion molecule a): (Hatching:Long-pec, immunohistochemistry) PMID:18665394; (Pharyngula:Prim-5, RNA in situ) PMID:16750657; 3 more
- calb2b (calbindin 2b): (Adult, immunohistochemistry) PMID:18173770
- cd74a (CD74 molecule, major histocompatibility complex, class II invariant chain a): (Hatching:Long-pec, RNA in situ) PMID:22210003
- cdh10a (cadherin 10, type 2a (T2-cadherin)): (Pharyngula:Prim-15, RNA in situ) PMID:16488669; (Hatching:Long-pec, RNA in situ) PMID:16488669; 2 more
- cdh6 (cadherin 6): (Pharyngula:Prim-5, RNA in situ) PMID:21584906; (Pharyngula:Prim-5, RNA in situ) PMID:16258934; 5 more
- chga (chromogranin A): (Pharyngula:Prim-5, RNA in situ) PMID:18586978; (Segmentation:26+ somites, RNA in situ) PMID:18586978; 4 more
- ckbb (creatine kinase, brain b): (Pharyngula:Prim-5, RNA in situ) PMID:11731259
- cntn1b (contactin 1b): (Larval:Day 4, RNA in situ) PMID:15691716; (Hatching:Pec-fin, RNA in situ) PMID:15691716; 1 more
- cntn2 (contactin 2): (Pharyngula:Prim-5, immunohistochemistry) PMID:19013446; (Pharyngula:Prim-5, immunohistochemistry) PMID:29777776; 3 more
- dla (deltaA): (Pharyngula:High-pec, RNA in situ) PMID:9806913; (Pharyngula:Prim-15, RNA in situ) PMID:9806913
- dlb (deltaB): (Pharyngula:Prim-5, RNA in situ) PMID:25299450
- dre-mir-183 (microRNA 183): (Larval:Day 5, RNA in situ) PMID:17711588
- elavl3 (ELAV like RNA binding protein 3): (Hatching:Long-pec, immunohistochemistry) PMID:17279575; (Pharyngula:Prim-15, immunohistochemistry) PMID:17279575
- entpd3 (ectonucleoside triphosphate diphosphohydrolase 3): (Hatching:Long-pec, RNA in situ) PMID:17868657
- epha7 (eph receptor A7): (Pharyngula:Prim-25, RNA in situ) PMID:8806819
- eya4 (EYA transcriptional coactivator and phosphatase 4): (Pharyngula:Prim-25, RNA in situ) PMID:18799547; (Pharyngula:Prim-5, RNA in situ) PMID:18799547
- fgf5 (fibroblast growth factor 5): (Hatching:Long-pec, RNA in situ) PMID:23166517; (Pharyngula:Prim-15, RNA in situ) PMID:23166517; 1 more
- flrt1b (fibronectin leucine rich transmembrane protein 1b): (Pharyngula:Prim-5, RNA in situ) PMID:19765300
- foxm1 (forkhead box M1): (Pharyngula:Prim-25, RNA in situ) PMID:39761737
- gfra1a (gdnf family receptor alpha 1a): (Hatching:Long-pec, RNA in situ) PMID:14660438; (Pharyngula:Prim-5, RNA in situ) PMID:14660438
- gfra1b (gdnf family receptor alpha 1b): (Hatching:Long-pec, RNA in situ) PMID:14660438
- gfra2a (GDNF family receptor alpha 2a): (Hatching:Long-pec, RNA in situ) PMID:14660438
- gpm6ab (glycoprotein M6Ab): (Pharyngula:Prim-5, RNA in situ) PMID:16289898
- gria3b (glutamate ionotropic receptor AMPA type subunit 3b): (Larval:Protruding-mouth, RNA in situ) PMID:18224707
- gria4a (glutamate ionotropic receptor AMPA type subunit 4a): (Larval:Protruding-mouth, RNA in situ) PMID:18224707
- gria4b (glutamate ionotropic receptor AMPA type subunit 4b): (Larval:Protruding-mouth, RNA in situ) PMID:18224707
- grm8b (glutamate metabotropic receptor 8b): (Larval:Day 5, RNA in situ) PMID:23047810
- hhip (hedgehog interacting protein): (Pharyngula:Prim-5, RNA in situ) PMID:19540935; (Segmentation:26+ somites, RNA in situ) PMID:19540935
- hmx3a (H6 family homeobox 3a): (Pharyngula:Prim-5, RNA in situ) PMID:11025218; (Pharyngula:Prim-5, RNA in situ) PMID:20043901; 3 more
- irx1a (iroquois homeobox 1a): (Hatching:Long-pec, RNA in situ) PMID:16217788; (Pharyngula:Prim-5, RNA in situ) PMID:17685478; 1 more
- irx1b (iroquois homeobox 1b): (Pharyngula:Prim-5, RNA in situ) PMID:16217788; (Hatching:Long-pec, RNA in situ) PMID:16217788
- irx2a (iroquois homeobox 2a): (Pharyngula:Prim-5, RNA in situ) PMID:16217788; (Hatching:Long-pec, RNA in situ) PMID:16217788
- irx4a (iroquois homeobox 4a): (Pharyngula:Prim-5, RNA in situ) PMID:16217788
- irx4b (iroquois homeobox 4b): (Pharyngula:Prim-5, RNA in situ) PMID:31943068; (Pharyngula:Prim-5, RNA in situ) PMID:16217788
- irx5b (iroquois homeobox 5b): (Pharyngula:Prim-5, RNA in situ) PMID:16217788
- isl1a (ISL LIM homeobox 1a): (Pharyngula:Prim-15, RNA in situ) PMID:17137573
- kcnn1b (potassium calcium-activated channel subfamily N member 1b): (Adult, immunohistochemistry) PMID:24060674
- mdga1 (MAM domain containing glycosylphosphatidylinositol anchor 1): (Hatching:Long-pec, RNA in situ) PMID:25572423
- mir34a (microRNA 34a): (Larval:Day 5, RNA in situ) PMID:17711588; (Larval:Protruding-mouth, RNA in situ) PMID:17711588
- nes (nestin): (Hatching:Long-pec, RNA in situ) PMID:25948585
- neurod1 (neuronal differentiation 1): (Hatching:Long-pec, RNA in situ) PMID:32338604; (Larval:Day 4, RNA in situ) PMID:23166517; 28 more
- neurog1 (neurogenin 1): (Pharyngula:Prim-25, RNA in situ) PMID:12736211; (Pharyngula:Prim-25, RNA in situ) PMID:16077091; 7 more
- or30bt1 (odorant receptor family 30, subfamily BT, member 1): (Larval:Days 7-13, RNA in situ) PMID:36944644
- or30bu1 (odorant receptor, family 30, subfamily BU, member 1): (Larval:Days 7-13, RNA in situ) PMID:36944644
- or30bv1 (odorant receptor, family 30, subfamily BV, member 1): (Larval:Days 7-13, RNA in situ) PMID:36944644
- or30by3 (odorant receptor, family 30, subfamily BY, member 3): (Larval:Days 7-13, RNA in situ) PMID:36944644
- or55e1 (odorant receptor, family 55, subfamily E, member 1): (Larval:Days 7-13, RNA in situ) PMID:36944644
- oxr1b (oxidation resistance 1b): (Pharyngula:Prim-5, RNA in situ) PMID:36130215; (Pharyngula:Prim-25, RNA in situ) PMID:36130215
- pappaa (pregnancy-associated plasma protein A, pappalysin 1a): (Hatching:Long-pec, RNA in situ) PMID:25754827
- pcdh17 (protocadherin 17): (Pharyngula:Prim-15, RNA in situ) PMID:19616130
- pcdh9 (protocadherin 9): (Larval:Protruding-mouth, RNA in situ) PMID:19616130; (Hatching:Long-pec, RNA in situ) PMID:19616130; 2 more
- pgk1 (phosphoglycerate kinase 1): (Pharyngula:Prim-5, RNA in situ) PMID:32338604; (Pharyngula:Prim-15, RNA in situ) PMID:32338604; 1 more
- phox2a (paired like homeobox 2A): (Pharyngula:Prim-25, RNA in situ) PMID:16077091
- phox2bb (paired like homeobox 2Bb): (Pharyngula:Prim-25, RNA in situ) PMID:16077091; (Hatching:Long-pec, RNA in situ) PMID:16077092
- plxna4 (plexin A4): (Hatching:Pec-fin, RNA in situ) PMID:29107805
- pou4f4 (POU class 4 homeobox 4): (Pharyngula:Prim-5, RNA in situ) PMID:27941970
- robo2 (roundabout, axon guidance receptor, homolog 2 (Drosophila)): (Pharyngula:Prim-5, RNA in situ) PMID:25972174
- robo3 (roundabout, axon guidance receptor, homolog 3 (Drosophila)): (Pharyngula:Prim-5, RNA in situ) PMID:25972174
- s100s (S100 calcium binding protein S): (Larval:Day 5, RNA in situ) PMID:18275604
- s100t (S100 calcium binding protein T): (Larval:Day 5, RNA in situ) PMID:18275604
- septin12 (septin 12): (Hatching:Long-pec, RNA in situ) PMID:39672481
- shox2 (shox homeobox 2): (Pharyngula:Prim-5, RNA in situ) PMID:36594417
- six1a (SIX homeobox 1a): (Pharyngula:Prim-5, RNA in situ) PMID:18789916
- six1b (SIX homeobox 1b): (Pharyngula:Prim-5, RNA in situ) PMID:17035528; (Pharyngula:Prim-15, RNA in situ) PMID:17035528; 1 more
- smad1 (SMAD family member 1): (Pharyngula:High-pec, RNA in situ) PMID:20043901; (Pharyngula:Prim-5, RNA in situ) PMID:20043901
- sncb (synuclein, beta): (Hatching:Long-pec, RNA in situ) PMID:29344929
- sncgb (synuclein, gamma b (breast cancer-specific protein 1)): (Larval:Protruding-mouth, immunohistochemistry) PMID:19235732
- socs4 (suppressor of cytokine signaling 4): (Pharyngula:Prim-5, RNA in situ) PMID:35204004
- tlx2 (T cell leukemia homeobox 2): (Larval:Day 4, RNA in situ) PMID:15572137
- traf4a (tnf receptor-associated factor 4a): (Pharyngula:Prim-15, RNA in situ) PMID:15749085
- zeb2b (zinc finger E-box binding homeobox 2b): (Larval:Day 4, RNA in situ) PMID:18351671; (Larval:Protruding-mouth, RNA in situ) PMID:18351671; 2 more
